blind ureter
Mus musculus, Mouse Genome Informatics, Mammalian Phenotype annotations of single-gene genotypes

a ureter ending in a blind-ended segment or pouch

Identifier: MP:0011797
Synonyms: blind-ended ureter; blind-ending ureter
Parent terms: is a abnormal ureter morphology

Genes whose perturbation gives this phenotype (8):
- Dh (dominant hemimelia): Dh/Dh
- Chtop (chromatin target of PRMT1): Chtop<tm1a(EUCOMM)Wtsi>/Chtop<tm1a(EUCOMM)Wtsi>
- Lifr (LIF receptor alpha): Lifr<tm1Imx>/Lifr<tm1Imx> PMID:28334964
- Dact1 (dishevelled-binding antagonist of beta-catenin 1): Dact1<tm1Yegc>/Dact1<tm1Yegc> PMID:20145239
- Ret (ret proto-oncogene): Ret<tm1Cos>/Ret<tm1Cos> PMID:7595168
- Spry1 (sprouty RTK signaling antagonist 1): Spry1<tm1.1Jdli>/Spry1<tm1.1Jdli> PMID:15691764
- Foxc1 (forkhead box C1): Foxc1<ch>/Foxc1<ch> PMID:10704385
- Fmn1 (formin 1): Fmn1<tm1Awb>/Fmn1<tm1Awb> PMID:9234242
